Organism: Homo sapiens
Source: Harmonizome dataset TargetScan Predicted Conserved microRNA Targets
Set type: microRNA
Association: target gene-microRNA associations predicted using conserved miRNA seed sequences
Measurement: association by computational motif search

Genes (427):
NIPAL2, OMD, CCDC148, PUM2, XRN1, ACTR2, MGARP, PAIP1, KDM4C, TRIM33, STXBP3, GOSR1, HTR1F, EFHB, SOX21, SNX29, SIX2, FBXO45, IGFBPL1, LARP4, ENY2, CRTAP, RNF34, SNAPC1, GID4,
PRPF40A, EPC2, CCDC25, CCPG1, IGSF1, RAB6A, SLC39A14, PJA2, FBN1, TM2D2, CPEB2, MCMBP, ZSWIM6, SKAP2, LRATD2, FAM169A, NR3C2, SPOPL, BIRC5, CARTPT, BCAP29, UBE4A, NCOA2, EFEMP1, TSEN15,
TNRC6B, ARHGAP21, AUTS2, WRN, PTPN11, NT5E, EML1, NAMPT, AKAP5, RBL2, PCSK2, HERC1, ADCY7, DIP2A, PCM1, ZDBF2, ZXDC, ZCCHC8, WNK3, HS6ST2, PDSS2, MBD2, ZNF24, GABBR2, TRMT10A,
PRSS35, CEP57, PCNP, UBXN2A, ECT2L, SCAF11, ZMAT3, SLC2A12, CDC73, ETNPPL, YOD1, GAN, AHI1, DOK6, BTBD8, HACD1, TOPBP1, ZDHHC17, EPHA4, ADGRL3, C5orf47, DMRTA2, FOXO3, ACVR2B, PARD6B,
RC3H1, MAPK6, C7, ETV3, DCLK1, PLCXD3, NFIC, NR2C1, RNF180, LLGL1, CCDC32, WDR26, CCDC89, PPP1R21, PDE12, RSPO2, PTPN2, MAP2K4, PPP4R3A, SEMA3E, PRRX1, KAZN, LONRF2, SUSD5, LAMA4,
TOP2A, KLHL15, CDH11, LRRC49, TWIST1, G2E3, NCAM2, TEAD1, PGAP1, AK4, VKORC1L1, RALBP1, CNOT2, NDUFA5, SPIN1, RBFOX1, WAPL, WIZ, USP44, NDUFS2, RND2, DCC, TTC13, ATE1, ANP32E,
TSPAN2, TFEC, GCSH, FARP1, MAP7, NR4A3, ZNF551, DDX50, SETD7, TP53BP2, ELOA, TM4SF4, HNRNPA3, PAFAH1B2, MYEF2, VCPIP1, WAC, ZC3H14, ADAT2, SMAD2, ZNF483, RAB7A, DPH3, DAB2IP, TCF3,
NR2F2, HSDL2, ZNF382, STX12, RAB22A, ACP3, SMIM14, NDFIP2, ITIH5, MYO5B, DCP2, SPRY2, GRB10, RCBTB1, GGCX, NTPCR, SLC20A1, STIL, CNTD1, DNAJB12, PYROXD1, LRCH1, VSTM4, KCNJ16, PEG3,
STXBP4, ANTXR1, NETO1, MREG, AGGF1, ASAP2, CCDC198, SYTL2, DAZAP2, AP2A2, MOCS1, GNB4, DMTF1, ASRGL1, ZNF471, MIMS2, ZDHHC21, NIPBL, SCN9A, FCRL1, AGFG1, LYSMD3, GLO1, THAP9, CISD1,
CALCR, POLDIP2, FOXP1, EFCAB14, LIN54, DNAJC3, HOOK3, HAPLN1, MAN1A1, CCND2, HMGB1, CREB5, NDP, FKBP4, MKLN1, MANSC1, WWTR1, DYNLT5, U2SURP, FAT3, RSU1, IFIT5, GTF2E1, APOOL, ATP2B1,
NRG3, DPP10, LINC03122, SCAF4, GRM5, GABRA5, SLC1A3, TRIM9, MCC, NUFIP2, KHDRBS1, PEAK1, PRR11, PPARA, ANGPTL1, OSBPL9, TIMP3, LIN28B, TCAIM, MORF4L2, SPEN, GLI2, VEGFA, TXLNG, POLK,
PKN2, ASB4, NDC1, ACVR1C, TMEM132B, TRMT13, INA, GPR61, EPM2AIP1, SENP6, NTSR1, ABHD14B, SNX17, TLE3, FOXP2, CAPRIN1, CHMP1B, CLDN16, MBNL1, TRAF6, NEXN, DTD2, FECH, KALRN, STYX,
EPCIP, PCDH19, BLOC1S6, OCLN, COA7, EIF2S1, DCDC1, FOXK2, GAB1, NXPE3, IKZF2, HABP2, PTPN14, PRKAB1, ZFAND3, MIPOL1, RASSF8, STAG2, UBR1, WSCD1, YWHAZ, CNR1, TMEM151B, CELF4, THRB,
SYT11, BAG4, STK38L, KCTD12, ONECUT2, ZEB1, MICU3, ZNF831, S100PBP, SHE, AAK1, SGTB, ANKRD13C, SNX13, TRPC5OS, SERBP1, KPNA1, POMT2, ETNK1, AMER1, STX6, SH3PXD2A, TET3, NIBAN1, ACOX1,
ZBTB40, ANKRD12, TMEM184A, OGT, ZNF84, IFNAR1, SPPL3, CNTNAP2, SLC38A1, ENPEP, SLC24A2, CFAP97, TMEM170B, MAOA, SEMA3D, CELF2, DYRK1A, SLC6A14, FMN1, UNKL, SNX27, FAM20B, FREM1, YIPF6, RPRD1A,
BACH2, INO80D, MYLK3, ABL2, ESRRG, KLHL28, A1CF, SNTB2, SCAI, TRABD2B, RUNX1, LSAMP, ABI2, KSR2, LYPD6, THSD4, ARID5B, SLAIN2, TTC33, ELMOD2, NFIA, TMEM229B, PAG1, ZNF704, SSR1,
EYA3, ATXN1, CDK6, IPO9, CBX5, BTBD9, INKA2, FZD3, RICTOR, SV2B, PDIK1L, BCL2, KATNAL1, AFF2, SLC4A4, TRAPPC10, CREB3L2, SH3TC2, MAGT1, CHIC1, AGPAT5, SFMBT2, PRLR, KIAA1549L, FGF1,
TACC1, B3GALNT2

Gene list: hsa-miR-4735-5p
Link: http://www.targetscan.org/cgi-bin/targetscan/vert_70/targetscan.cgi?mirg=hsa-miR-4735-5p
